Transcription factor: SP100 (SP100 nuclear body protein)
Species: Homo sapiens
Database: ChEA3 tissue library, endocrine glands
Content: genes co-expressed with the factor in samples of this tissue

Co-expressed genes (300):
EML6, SENP2, TTC7B, RASGEF1B, RP3-499B10.3, RPGRIP1, PHACTR1, PLEKHA3, UBE2D4, ANKS1B, CCDC170, CCNI2, SPATA4, RP11-113I24.1, CARMIL1, FOXP1, ST8SIA1, CEP43, RBFOX3, PCDHGA10, USP8, HS3ST1, ZNF688, TFAP4, CARD8,
SCYL3, APOBEC3D, SFI1, NTNG1, AMER2, RPSAP48, NOX4, TTC17, DIS3L, RHOXF2B, NCALD, SLC25A48, KLRK1, DPP6, AC006509.7, RP11-286N22.8, ZNF302, HEPACAM, ZNF26, DPPA3, MARCHF6, ADD2, RNF168, BTN3A2, HNF4A,
RP11-462B18.1, STK31, ZNF462, CACNA1A, KAT7, SPIB, SLC60A2P1, RP13-93L13.2, KCNJ3, AC000367.1, RAD54L2, PPM1K, EEF1A1P31, PLD5, RRN3P3, GPM6A, SENP5, SENP7, UBTFL11, TBR1, NOG, MOGAT3, DDX4, GMFB, MARVELD2,
SLC2A4, PDGFA, SLC25A45, RIGI, PAX5, ADAMTS4, TCL1B, RNASEH2B, RP11-484L7.1, RP11-324H7.1, DNMT3A, TNFSF13B, BACH2, MACC1, RP11-43P5.1, CLDN11, ZNG1E, GBP1P1, HMGN1P14, KCNJ15, WIPF3, RP11-680E19.1, CTD-2521M24.4, B3GAT2, CNR2,
MSR1, PRRG3, PLAG1, PCDHB1, CYP2C19, USP9YP3, RNF122, LPAR4, ST18, APOOL, TCL1A, FGF23, SCIN, RP11-93O17.2, AC073055.2, GFOD1, RPS3AP46, SCGB2A2, SLC3A1, AC004953.1, SINHCAFP3, ARHGAP42P5, NEUROD2, DAW1, RPL12P13,
SEPTIN12, ZNF414, MX2, LYPD4, TEX11, ESRRB, DCD, RPS6KA6, PPP3CA, SLFN12L, B3GNT7, RP11-38O23.4, HLA-DQA1, PPM1N, PAN3, RP1-34L19.1, GPR83, INTS3, SIX3, FAM124A, INPP5B, PRRT2, GRM3, CD84, INPP5D,
KHDC3L, NPM1P40, HNRNPA1P54, CHST12, ANKRD44, BTBD7P1, VSX2, BMPR1B, VRK3, RP11-628J14.1, RP11-312J18.5, NMD3, LCMT2, NEK5, PDCD4, GJD2, SNX31, RP11-111M22.2, KLLN, IKZF3, NPAP1, GANC, SPG7, DNAH3, C10orf67,
LRRC69, MGA, SEZ6, ARID3A, LMOD3, CCNB1IP1, RP11-473P24.2, MAEL, BUB3P1, RPL23AP15, VAV1, DNAJB5P1, PTGR3, CNDP1, TADA2A, MYOG, FZD7, CCDC30, FGF8, DNASE1, MTND4P6, INO80C, CPAP, C2orf68, LIPH,
AC005086.2, NANOG, SPEF2, GTF2IRD2, FBXO47, RPGRIP1L, EMP2, MYO15A, S100PBP, MYADML, MAFF, C16orf54, NAALADL2, GRIN2A, AC008686.1, CNKSR2, ANKRD13D, FANCD2, ARHGEF26, KNL1, IL5RA, EFNA5, SLC7A14, TTC28, RCSD1,
KYNU, CIITA, GPR35, NEGR1, FAM76A, NKX3-1, CDIN1, MAST4, ITPRIPL1, AL353898.1, LAIR1, BUB1B, KCNMB1, HIF3A, SRGAP1, POU2AF1, ARID5B, LRRK1, HOOK3, NABP1, PKD1L2, PER2, CFAP251, ATXN3, RNFT2,
TIMM50, MIXL1, CCDC125, PCSK7, CCDC144BP, RP13-492C18.2, ZNF564, RIPOR2, TUBB8, DNAH12, LPIN3, NPIPB4, PTPN2, VPS53, RP11-354K4.1, RHEBL1, CHST5, MTHFD2P1, LAMB4, ZNF605, CPEB1, RP11-694O4.1, RBM20, MLLT3, HNRNPA1P3,
SCN11A, C12orf60, CCR6, KSR2, CACNA1D, YPEL1, IL10, INPP5F, ME2, SYCP3, MDM4, CAMK2B, KCNK6, GRIN3B, ARSG, RPS6KL1, ZNF554, MLANA, LIN52, CD47, KCNH6, GDPGP1, MORC2, RP11-257K9.8, TMEM144
